Organism: Homo sapiens
Source: DrugCentral

Targets (7):
- MMP1 (matrix metallopeptidase 1): pIC50 4.632; enzyme
- PDE4A (phosphodiesterase 4A): pIC50 5.7; enzyme
- MPO (myeloperoxidase): pIC50 5.68; enzyme
- PTGS2 (prostaglandin-endoperoxide synthase 2): pIC50 5.91; enzyme
- PTGS1 (prostaglandin-endoperoxide synthase 1): pIC50 5.42; enzyme
- CYP19A1 (cytochrome P450 family 19 subfamily A member 1): pIC50 4.57; enzyme
- SLC6A3 (solute carrier family 6 member 3): pKi 4.927; transporter

Compound: nimesulide
